Organism: Mus musculus
Source: Enrichr library MGI Mammalian Phenotype 2017
Set type: genes associated with a phenotype

Genes (216):
Macrod2 Pde10a Cisd2 Dnase1l2 Aldh3a1 Acsl4 Casq2 Pth1r Agrp Gnptab Cyp17a1 Mcph1 Lrrk1 Ttc28 Enox1 Pde8a Timp3 Chd4 Itch Slc2a5 Mdk Kif3b Otub1 Penk Rab24
Cdk5rap2 Tfeb Idh1 Cttn Gng13 Aspa Shh Sparc Inpp1 Ptms Usp33 Aktip Dll1 Dusp3 Cox4i2 Arl4d Ppp2r3a Daam2 Crh Atp5f1a Herc2 Pyy Grin2d Lep Smurf2
Usp42 Ppard Pik3ca Il18rap Greb1 Pigf Arl10 Mxra7 Pitx3 Pard3 Dagla Cdipt Fnbp1l Crlf3 Serinc1 Ap4e1 Kiss1r Gart Maf1 Ctr9 Ndrg4 H6pd Tead1 Prmt7 Aldob
Smc3 Foxp2 Acsl3 Sema3f Chd2 Sppl3 Npy6r Ngfr Myo1h Bicdl1 Usp38 Bbx Rrm2b Slc38a10 Tnfsf11 Zfp202 Lepr Scube3 Spp1 Hspa5 Cyp27b1 Mc3r Bag3 Slc25a25 Lmod3
Ldlr Tram2 pc Btrc Bex1 Rnf10 Ube3c Clvs1 Odc1 Pxylp1 Fgf7 Col14a1 Slc29a1 Tbc1d1 Setd2 Sik1 Bbs5 Atp1a4 Ghr Ube2j1 Ncald Gdf15 Ewsr1 Kat14 Zbtb45
Ghrhr Clstn3 Dmxl2 Clpp Fdxacb1 Slc25a30 Lpin2 CYP4F12 Mc4r Fto Id2 F7 Sh3gl2 Akap9 Cyp19a1 Iqsec3 Nptn Rbmx Cbx4 Baz1a Postn Arap1 Pdyn Elk4 Myh1
Dusp26 Myo7a Slc20a2 Mtor Flnb Nsun2 Elmod1 Ppp1r9b Hook3 Mamld1 Tppp Ptpn2 Gnas Smurf1 Snap47 ZNF226 Stat1 Sms Tcf7l2 Chd1 Negr1 Ssbp2 Lpin1 Trmt2a Rhobtb3
Fshr Pja2 Adipor2 Sec61a1 Usp24 C1qtnf9 Cers5 Cmtm5 Eif4g2 Alg13 Pard6a Eomes Recql4 Cnih1 Magel2 Tulp3 Slc40a1 Mysm1 Ppargc1a Ahcyl1 Akt1 Cpap Degs1 Mib2 Ostm1
Prkab1 Stra6 Pak1 Elof1 Gprc6a Pfas Tmem119 Nxn Nfkb1 Rhot2 Mfsd2a Scp2 Farsa Htr2c Slc6a19 Pik3c2a

Gene list: MP:0003961 decreased lean body mass
